brachyolmia-amelogenesis imperfecta syndrome
Homo sapiens, Alliance of Genome Resources disease annotations

A syndrome characterized by skeletal dysplasia (broad ilia, elongated femoral necks with coxa valga, scoliosis), mild platyspondyly, short trunked short stature, and amelogenesis imperfecta that has material basis in autosomal recessive inheritance of homozygous or compound heterozygous mutation in the latent transforming growth factor beta binding protein 3 gene (LTBP3) on chromosome 11q13.

Identifier: DOID:0090143
Synonyms: DASS; dental anomalies and short stature; platyspondyly with amelogenesis imperfecta; selective tooth agenesis 6; skeletal dysplasia with amelogenesis imperfecta and platyspondyly; STHAG6
Parent terms: is a brachyolmia; is a autosomal recessive disease; is a amelogenesis imperfecta; is a syndrome
Evidence codes: IAGP association of genotype and phenotype; IEA electronic annotation

Associated genes (1):
- LTBP3 (latent transforming growth factor beta binding protein 3): implicated via orthology, IEA based on Ltbp3 (Mmu) | implicated, IAGP
